Organism: Mus musculus
Source: Gene Ontology annotations
Aspect: molecular function
Evidence codes: IBA biological aspect of ancestor; IEA electronic annotation; ISA sequence alignment; ISO sequence orthology; ISS sequence or structural similarity

Genes annotated directly (2):
- Gnpda1: enables, IEA; ISS; IBA; ISO; 2 more
- Gnpda2: enables, IEA; ISS; IBA; ISO; 1 more

GO term: glucosamine-6-phosphate deaminase activity
Catalysis of the reaction: D-glucosamine 6-phosphate + H2O = beta-D-fructose 6-phosphate + NH4.
Identifier: GO:0004342
Parent terms: is a deaminase activity
